Organism: Homo sapiens
Source: ChIP-Atlas target genes
Method: ChIP-seq peaks within 1 kb of the transcription start site, averaged over public experiments; at most 1,000 genes are listed

Genes ranked by mean peak score (479):
COPS7B RPS29 GSTA4 IFT57 VPS50 HEPACAM2 CRBN EIF2D LANCL2 TMEM41A PDCD6IP NSFL1C IDH3B TOMM22 DZIP3 CIP2A SFSWAP MRPL44 SLC25A53 STX16 ZSCAN22 RBM48 PEX1 ATG14 CBLB
U2SURP ALKBH3 MRPS31 UBE3B SUMF1 SEC61G CDK1 C8orf33 SLIRP ALKBH1 NAGPA WASHC2C VIRMA MTBP MRPL13 NMNAT1 LZIC MRM3 GLOD4 B4GALT7 CPSF1 MRPS30 BET1 PLCXD2 TSN
WDR3 MAGOH GDAP2 SUPT7L SLC4A1AP ALG10 SUPV3L1 RPTOR SPIN4 COA6 STX18 SENP1 PFKM VSIG4 CABCOCO1 UBB ZC4H2 RRP15 RHOBTB1 EIF3H ZBTB45 TRIP4 NSA2 NDUFS3 KBTBD4
GFM2 PEX3 PABIR1 ADAT2 YARS2 USP17L15 PDE4DIP IPO11 PAIP1 MNAT1 FAM133B WARS2 FCF1 AREL1 ANK3 PHLDB2 POLR3F DZANK1 VMA12 POLDIP2 NXT2 GAGE2C GAGE2B GAGE2A BRIX1
ALG10B ZNF614 TRPC6 ISY1-RAB43 ISY1 TRDMT1 ACSL3 UTP18 SPNS1 MBTD1 PSPH CCT6A LAMP1 DNAJB12 COG2 TATDN3 NSL1 FANK1 UHMK1 CD47 CCDC59 PSMB7 EIF2B2 CR2 CBLL1
MKS1 OPA1 DNAJC10 TMTC2 VWA8 MRPL21 IGHMBP2 ALCAM RIDA POP1 NOTCH2 ZBTB18 WASHC5 NUP160 NSMCE2 MTRR FASTKD3 SUMF2 SIKE1 MON2 MFSD1 LAS1L ITPRID2 ITGB3BP IQCB1
IPMK INSIG2 HUS1 GHITM EFCAB7 EAF2 NOL8 NCBP2AS2 NCBP2 CENPP NIPSNAP2 VOPP1 VASH1 TMEM242 TIMM22 MTR ERO1B ZNF23 TMEM260 SPEF2 NOTCH2NLB PTPDC1 POLR2J3 PYROXD1 NECTIN3
CLDN1 CASD1 ABT1 FANCF CSDE1 CAPRIN2 ZNF622 YLPM1 VIPAS39 PCNX2 MAN1A2 AHSA1 TMEM71 PHF20L1 MED23 LUZP2 LRRCC1 GPR150 FBXO38 EEF1E1 TSLIG2 ANGEL1 PHTF1 MAPKAPK5 CFAP221
TMX1 RAD54B PET117 KAT14 DNAH14 AGPS TTC32 PDCD2 MRPS17 MOCS3 LRRC8B DPM1 RUVBL1 GTPBP1 EEFSEC CFAP69 SERP1 PPP1R3D PHKB PAG1 NCKAP1 ITFG1 FAM217B EIF2A CCDC91
UBE2D1 MTMR8 TCERG1 OXCT1 NAA50 SANBR FAM149B1 ECD ATP6V1A HHLA2 GFM1 ERGIC2 EGFR CHURC1-FNTB CHURC1 ZDHHC6 VTI1A TTF2 TSEN15 SPTLC1 SPCS3 RMDN2 OTUD6B GABRB1 CLASP2
TSPAN2 TRMT10C NCOA4 MORC1 CHCHD2 SPTLC2 TSG101 NRBF2 NLRP4 NLRP11 YBX3 SYBU SLC35B4 POLR2D PLCH1 PFN2 GCSAM BBX MIA3 DENND2C ZNF706 RICTOR RAD21L1 MYO10 CRLS1
ATF2 TMX4 TMED8 TIMM23 TECPR2 SAMD15 CINP XRN2 TMED7-TICAM2 TMED7 TMED10 SLC35F1 SLC35B1 RPF1 PLSCR1 NMD3 HTATSF1 HNRNPU DNTTIP2 BTBD3 SLC22A15 SKIL NBEA CDK14 ZNF697
LIN7C GPATCH2L FAM135A AKT3 TUT7 SEM1 MOGAT1 DHX33 CMAS AGO3 NUP35 EPHA5 ZC2HC1C SLC19A2 PLK2 HNRNPA1L2 CT45A9 CT45A8 CT45A2 ACYP1 RTN1 THUMPD1 H3Y2 TIGD1 SIDT1
OR2T2 NEK2 ENAH EIF4E2 CORIN ZNF530 ZNF211 ST3GAL6 SDCCAG8 RNF6 PTTG1 PLAGL1 P4HA3 IGSF11 GGPS1 FRA10AC1 FILIP1L DNAJC24 DCDC1 CMSS1 CEP170 ARID4B PHKA2 NEK9 ITGA4
HOOK1 PHC2 PGGT1B MAP10 GDI2 DNAJC11 C3orf52 BIRC6 UBN2 INSM2 EIF3M TTLL7 RNF121 LOC100133315 BMS1 POC1B-GALNT4 METTL17 GSDME GALNT4 FBXO3 TP53BP2 TMEM230 TFAM STAM2 SRPRB
DISP1 ZNF470 VCPKMT TRIM33 SYT14 SLAIN2 SAV1 OR2L13 NOTCH2NLA MBOAT2 LONP2 GPHRA DOCK10 DHRS7 CTAGE8 CTAGE4 ARL14EP ABCC11 VPS13B SAAL1 MLH3 TRMT61B PBRM1 ICE1 GNL3
EDIL3 COA8 BAG5 MED10 IMMP1L ELP4 BIRC2 ZNF549 WWP1 SIMC1 LACC1 HACD2 CDH6 CCDC122 NADK2 TUBGCP3 TIMMDC1 KCTD5 GGACT FAM91A1 DCP1A TMEM123 PBLD MAPK1IP1L IWS1
HNRNPH3 FBXO4 SPART HIPK1 XPA WDHD1 TRMT5 TOMM70 SOCS4 SNX5 SLC38A6 NMNAT2 MGME1 MED21 LNP1 HTATIP2 HCN1 FGFBP3 CTNNB1 CDC42BPA TRIM44 PALB2 EML4 DCTN5 SEC22B
RTN4 PARG MAP3K1 CIPC AGAP9 ZNF891 ZNF10 SRI FOXJ3 NUTM2E CALCR RBCK1 NEDD1 KCTD8 CYP51A1 ARHGAP42 WBP4 ST8SIA6 MIA2 ELF1 DNAJC19 GNPAT FSAF1 NAA35 PPP2R5A
ASAH2B STAMBPL1 DOCK7 NKX2-4

Factor: PHF12 (PHD finger protein 12)
